Shwachman-Diamond syndrome 1
Homo sapiens, GenCC gene-disease validity submissions

Identifier: MONDO:0044204

Genes (1):
- SBDS (SBDS ribosome maturation factor): strong (autosomal recessive, Labcorp Genetics (formerly Invitae)) PMID:260400 PMID:12496757; strong (autosomal recessive, PanelApp Australia); definitive (autosomal recessive, G2P)
